Transcription factor: CIC (capicua transcriptional repressor)
Species: Homo sapiens
Database: ChEA3 tissue library, prostate
Content: genes co-expressed with the factor in samples of this tissue

Co-expressed genes (300):
TNRC18, RAPGEF1, ABL1, KMT2B, RP11-958N24.1, DMWD, PLXNB2, TLN1, COL18A1, BICRA, MEGF8, DMPK, SLC12A4, ERF, PIP5K1C, SYMPK, SH2B1, CASKIN2, ZDHHC8, ARHGEF1, REXO1, ZBTB4, PPP1R37, PKD1, MRC2,
PKD1P1, MTSS2, DAB2IP, FZR1, ZC3H7B, ZC3H4, ARHGEF17, EGLN2, FOXP4, NCOR2, MED25, CEP170B, SBF1, LAMA5, PML, RUSC2, MRTFA, SORBS3, GAK, FBRS, SETD1B, ZMIZ2, SIX5, TUBGCP6, PRR12,
EHD2, PKD1P6, SAMD4B, RARA, RTEL1-TNFRSF6B, GPC1, GIGYF1, MYO9B, STRN4, INPP5E, PRKD2, MAPK8IP3, CTIF, ARHGAP23, HDAC5, ULK1, MLLT6, CCDC97, MARK4, NCKAP5L, DTX2, SETD1A, GLIS2, PPP1R12C, LTBP4,
NUCB1, MBD6, SGSM2, SBNO2, PPP1R13L, MINK1, MAFK, TAF1C, TEAD3, LENG8, NISCH, PACS2, TEPSIN, LZTR1, ZNF219, SNRNP70, MVP, CAMTA2, MED15, SPPL2B, SUN2, KLF13, JUND, LZTS2, SNX33,
ZNF335, ZNF865, FHIP2B, BCL9L, OGFR, GAS6, SRF, PTPN23, CLCN7, WDR81, MN1, RPTOR, SYNPO, DNM1, TRIM8, SHANK3, SIPA1L3, ARHGEF40, FLYWCH1, PTPRS, ANKRD9, CAPN15, CES2, RNF44, LMF2,
MAML1, SCAF1, IRS1, LRP1, DTX2P1, TAPBP, PIEZO1, FLNA, TTYH3, EXD3, SPTAN1, ARHGAP33, RFX1, MIER2, ANKS1A, PHF2, RABL6, MYH9, NXN, MAU2, ZBTB47, RAI1, FOXK1, FOSL2, CELSR1,
APBA3, STAT6, NLGN2, PLXNB1, BAHCC1, FURIN, NECTIN2, NAB2, CSNK1D, ASXL1, ZNF516, CH507-42P11.8, PPP6R2, NATD1, KLHL36, IER2, CABIN1, AP5Z1, BCAR1, NTN1, COL7A1, DOCK6, CUL9, SRCAP, MYO15B,
PRRC2B, CYB5R3, LTBP2, SH3PXD2B, PI4KAP2, COL5A1, KMT2D, A4GALT, FAM193B, RP11-5A19.5, AKT2, TMEM259, INAFM1, BCL3, WHRN, ARSA, DNM2, TTC7A, NUMBL, SRC, RIN3, DLL1, FBXL19, AMOTL2, INTS1,
INF2, TEP1, FBLN1, ZBTB7A, TNK2, RAB11B, MYO18A, LRP5, GSN, PACS1, NOTCH1, RP11-274B21.3, CIZ1, SGSH, CYTH2, DHX34, TSC2, DOT1L, ANAPC2, CICP14, VAV2, EPS8L2, BCAM, MAN2C1, BAZ2A,
CMIP, GALNS, SIN3B, TPCN1, RP11-1212A22.1, MEF2D, CLASRP, ABCC10, DGCR2, PITPNM3, VPS9D1, SSH3, MICAL3, CRAMP1, MICALL1, GTPBP1, NOP53, LRP10, PALM, ZFP36L1, HELZ2, AHDC1, DLGAP4, JUNB, EBF4,
UBALD1, HCFC1, AKNA, ZNF423, HEG1, CCDC9, SEC16A, EML3, ZSCAN18, LRCH4, LEMD2, PITPNM2, TNS1, USP20, MGRN1, ZSWIM4, FBRSL1, PER1, RP11-192H23.4, ZGPAT, IRF2BP1, NOTCH3, ARAP1, KMT5C, CORO6,
ABR, IL4R, CTDSP2, MIDN, PLEKHH3, PHLDB3, TJAP1, EHMT1, BRD1, KLHL29, HDAC7, ABHD17A, GNA11, ZNF316, ATG2A, CAMSAP3, MZF1, ZNF710, USF2, ADD1, PDLIM7, CAVIN1, PCDHGC3, TRAPPC12, AC255361.1
